GTEx eQTL 2025
Organism: Homo sapiens
Source: Harmonizome
Significance values for all gene-SNP pairs testing likelihood that SNP affects gene expression

chr6_45985535_T_C_b38: CLIC5
  SNP on Chromosome 6 (Genotype Tissue Expression, rs1338467)
chr1_1914345_C_T_b38: TMEM52
  SNP on Chromosome 1 (Genotype Tissue Expression, rs2803299)
chr4_173022_A_T_b38: ZNF718
  SNP on Chromosome 4 (Genotype Tissue Expression, rs7678326)
chr9_134964997_C_G_b38: FCN1
  SNP on Chromosome 9 (Genotype Tissue Expression, rs7873100)
chr17_44722397_C_T_b38: DBF4B
  SNP on Chromosome 17 (Genotype Tissue Expression, rs16970944)
chr4_140880324_T_C_b38: RNF150
  SNP on Chromosome 4 (Genotype Tissue Expression, rs7681503)
chr2_97588001_C_T_b38: ANKRD36B
  SNP on Chromosome 2 (Genotype Tissue Expression, rs2443805)
chr5_434886_C_T_b38: SLC9A3
  SNP on Chromosome 5 (Genotype Tissue Expression, rs1058336)
chr11_74948744_G_C_b38: XRRA1
  SNP on Chromosome 11 (Genotype Tissue Expression, rs2165162)
chr5_71595072_A_G_b38: MCCC2
  SNP on Chromosome 5 (Genotype Tissue Expression, rs7727132)
chr10_16815134_C_G_b38: RSU1
  SNP on Chromosome 10 (Genotype Tissue Expression, rs812426)
chr2_28834574_G_A_b38: TRMT61B
  SNP on Chromosome 2 (Genotype Tissue Expression, rs67410623)
chrX_100728888_C_T_b38: SYTL4
  SNP on Chromosome X (Genotype Tissue Expression, rs2858176)
chr2_71071208_C_T_b38: NAGK
  SNP on Chromosome 2 (Genotype Tissue Expression, rs12996507)
chr4_77721318_G_C_b38: CNOT6L
  SNP on Chromosome 4 (Genotype Tissue Expression, rs6533226)
chr8_42256743_C_T_b38: PLAT, IKBKB
  SNP on Chromosome 8 (Genotype Tissue Expression, rs73622121)
chr1_75726897_C_T_b38: ACADM
  SNP on Chromosome 1 (Genotype Tissue Expression, rs11161468)
chr4_69557082_C_T_b38: UGT2B4
  SNP on Chromosome 4 (Genotype Tissue Expression, rs28410915)
chr1_45481748_C_T_b38: CCDC163
  SNP on Chromosome 1 (Genotype Tissue Expression, rs7539253)
chr6_105117355_TC_T_b38: POPDC1, POPDC3
  SNP on Chromosome 6 (Genotype Tissue Expression, rs5878837)
chr14_73573858_T_C_b38: ACOT1
  SNP on Chromosome 14 (Genotype Tissue Expression, rs10140438)
chr2_27244730_C_T_b38: ATRAID
  SNP on Chromosome 2 (Genotype Tissue Expression, rs4665960)
chr5_430661_C_T_b38: SLC9A3
  SNP on Chromosome 5 (Genotype Tissue Expression, rs77580397)
chr19_48904476_C_T_b38: TULP2
  SNP on Chromosome 19 (Genotype Tissue Expression, rs116909499)
chr12_11069147_T_C_b38: TAS2R43
  SNP on Chromosome 12 (Genotype Tissue Expression, rs111951497)
chr8_33470044_C_T_b38: POFUT3
  SNP on Chromosome 8 (Genotype Tissue Expression, rs62510528)
chr1_34755518_G_GC_b38: GJB5
  SNP on Chromosome 1 (Genotype Tissue Expression, rs35450602)
chr2_112574125_C_G_b38: POLR1B
  SNP on Chromosome 2 (Genotype Tissue Expression, rs10169290)
chr6_31689977_C_G_b38: LY6G5B, LY6G5C
  SNP on Chromosome 6 (Genotype Tissue Expression, rs707917)
chr4_119366276_C_T_b38: FABP2
  SNP on Chromosome 4 (Genotype Tissue Expression, rs10020420)
